Organism: Saccharomyces cerevisiae S288C
Source: Gene Ontology annotations
Aspect: molecular function
Evidence codes: EXP inferred from experiment

Genes annotated directly (1):
- MCM1 (transcription factor MCM1): enables, EXP PMID:9490409

Further genes annotated to more specific terms (5):
BTN2, TWF1, PFY1, HSP42, PTP3

GO term: molecular sequestering activity
Binding to a specific molecule to prevent it from interacting with other partners or to inhibit its localization to the area of the cell or complex where it is active.
Identifier: GO:0140313
Parent terms: is a molecular_function
Child terms with annotated genes: protein sequestering activity (5)
